Gene list: factor2
Species: Homo sapiens
Database: Harmonizome dataset GeneRIF Biological Term Annotations
Set type: biological term
Association: gene-biological term associations from literature-supported statements describing functions of genes
Measurement: association by literature curation

Genes (54):
- FGF2 (fibroblast growth factor 2)
- PIM1 (Pim-1 proto-oncogene, serine/threonine kinase)
- LYN (LYN proto-oncogene, Src family tyrosine kinase)
- ABCB1 (ATP binding cassette subfamily B member 1)
- IL6 (interleukin 6)
- FGF10 (fibroblast growth factor 10)
- GABPA (GA binding protein transcription factor subunit alpha)
- CD40 (CD40 molecule)
- AKT2 (AKT serine/threonine kinase 2)
- ABRA (actin binding Rho activating protein)
- ERBB2 (erb-b2 receptor tyrosine kinase 2)
- ATF2 (activating transcription factor 2)
- MEF2B (myocyte enhancer factor 2B)
- PTTG1 (PTTG1 regulator of sister chromatid separation, securin)
- F2RL1 (F2R like trypsin receptor 1)
- MEF2A (myocyte enhancer factor 2A)
- TRAF2 (TNF receptor associated factor 2)
- ANTXR2 (ANTXR cell adhesion molecule 2)
- ANGPT1 (angiopoietin 1)
- CYP2C19 (cytochrome P450 family 2 subfamily C member 19)
- CDKN1B (cyclin dependent kinase inhibitor 1B)
- BLVRA (biliverdin reductase A)
- PLD1 (phospholipase D1)
- IFNG (interferon gamma)
- BCL2L1 (BCL2 like 1)
- TP53 (tumor protein p53)
- KLF2 (KLF transcription factor 2)
- IRF2BP2 (interferon regulatory factor 2 binding protein 2)
- HDAC9 (histone deacetylase 9)
- RUNX2 (RUNX family transcription factor 2)
- TOMM70 (translocase of outer mitochondrial membrane 70)
- CXCL12 (C-X-C motif chemokine ligand 12)
- IRF2BP1 (interferon regulatory factor 2 binding protein 1)
- MME (membrane metalloendopeptidase)
- IGF2 (insulin like growth factor 2)
- GJA1 (gap junction protein alpha 1)
- TNFSF12 (TNF superfamily member 12)
- PRKCD (protein kinase C delta)
- IL13 (interleukin 13)
- GNL3 (G protein nucleolar 3)
- KLF4 (KLF transcription factor 4)
- IFNA2 (interferon alpha 2)
- THBS1 (thrombospondin 1)
- TGFB1 (transforming growth factor beta 1)
- AGO2 (argonaute RISC catalytic component 2)
- MAP3K1 (mitogen-activated protein kinase kinase kinase 1)
- LINC01602 (long independently transcribed non-coding RNA 1602)
- VEGFA (vascular endothelial growth factor A)
- MYOG (myogenin)
- LEF1 (lymphoid enhancer binding factor 1)
- MEF2C (myocyte enhancer factor 2C)
- PGF (placental growth factor)
- BCL2 (BCL2 apoptosis regulator)
- FGFR2 (fibroblast growth factor receptor 2)
